# Chrp_78, allen brain

Organism: Homo sapiens
Source: Human Reference Atlas ASCT+B tables
Organ: allen brain
References: Siletti, Kimberly et al. 2022. "Transcriptomic diversity of cell types across the adult human brain." bioRxiv. https://doi.org/10.1101/2022.10.12.511898; https://doi.org/10.1101/2022.10.12.511898

Gene markers (3):
- CRYBG1 (crystallin beta-gamma domain containing 1)
- POU2AF1 (POU class 2 homeobox associating factor 1)
- RP11-729M20.1

Located in: basal forebrain
